nucleobase-containing compound metabolic process
Mus musculus, Gene Ontology annotations

Any cellular metabolic process involving nucleobases, nucleosides, nucleotides and nucleic acids.

Identifier: GO:0006139
Synonyms: cellular nucleobase, nucleoside, nucleotide and nucleic acid metabolic process; cellular nucleobase, nucleoside, nucleotide and nucleic acid metabolism; nucleobase, nucleoside, nucleotide and nucleic acid metabolism
Parent terms: is a primary metabolic process
Child terms with annotated genes: nucleobase-containing compound biosynthetic process (3848); nucleobase-containing compound catabolic process (384); nucleobase-containing small molecule metabolic process (619); nucleic acid metabolic process (4224)
Aspect: biological process
Further genes annotated only to more specific terms: 4801
Evidence codes: ISS sequence or structural similarity

Genes annotated directly (1):
- Polr3h (polymerase (RNA) III (DNA directed) polypeptide H): involved in, ISS
